# cerebellar vermis

Organism: Homo sapiens
Source: Harmonizome dataset Allen Brain Atlas Prenatal Human Brain Tissue Gene Expression Profiles
Set type: tissue
Association: gene-tissue associations by differential expression of gene across tissues
Measurement: gene expression by microarray

A subregion of the cerebellar cortex, consisting of the most medial zone of the cerebellar cortex, stradding the midline. May be continuous with the lateral cerebellar hemispheres in some areas of the cerebellum, e.g., dorsally, or separated by deeper fissures in others (e.g., ventrally) (Uber Anatomy Ontology, UBERON_0004720)

High expression (760):
PCP2, LCAT, ADAD2, FGF5, CFTR, EBF2, EDARADD, GRID2, EN2, GDF10, RUBCNL, KIRREL2, GABRA6, CALB1, ASB15, TPI1, DBNDD2, AIPL1, CCDC140, STX12, GALNT15, CPLX4, PXDC1, SLN, ITPKA,
CPPED1, KCNK1, PTF1A, ARHGEF33, AURKAIP1, IL17RB, WNT16, CD59, HEY2, PLA2G4E, CHMP2B, DSTYK, LINC00029, XKR4, CPLX2, CNPY1, SCUBE2, LHX1, SLC1A6, CA8, MS4A8, TMEM255B, C1QTNF3, SKOR1, BTBD3,
TPI1P2, PTCH1, CCDC102B, GNA14, IGF1, SPON2, TJP2, LRRC38, SP5, NPSR1, ARPC5L, MSX2P1, CORIN, ARF5, FAM43A, GREB1L, GSN, ATOH8, FGF21, SYNJ2, PLPP2, LOC100132005, EREG, CACNG2, CDS1,
RORA, HES5, FGL2, PAX2, ALDH1A3, PDE11A, SIRPA, TRH, PDIA5, RNF43, GFRA2, RAI1, FETUB, MSX2, MSRB2, TCEA3, C8orf82, ENO1, CHST7, SMCO4, WIPF2, CBLN1, MTUS2, PRSS22, KMT5C,
TFAP2B, PRMT8, COL2A1, THSD7B, TATDN2, HHIP, CD274, TSPAN33, FSTL4, LINC00310, APLP2, TLL2, PAX3, CYP26C1, BCL2L11, CERKL, TCP10L3, BMAL1, LOC729973, NHLH2, ANO1, HCAR3, LAMTOR5, CYP11A1, CFAP298,
FAH, OVOL1, NPHS1, EN1, MREG, PRDM13, ACSL6, GSTA1, RAX, CUTA, PGM5-AS1, TMEM263, PRKCB, SLC26A7, LURAP1L, IRF2BP2, IDI1, GFPT2, TIMP4, LINC00619, SP6, INKA2, C11orf96, COLEC11, SEC14L4,
KLB, BIK, BPIFB2, SDR16C5, UNCX, SLED1, MARVELD3, ADPRHL1, PGCKA1, SCRT2, MAB21L1, MFSD6L, LGR6, SST, COL28A1, ETV2, GSTM2, LINC01558, WNT11, PIK3C2G, GYG1, LGALS7, ATG101, FHL5, LTK,
NEUROD1, PSENEN, STMND1, CPNE9, SEC13, TRPC3, MAEL, CLDN10, PHF7, MCC, COL4A4, SLC5A11, PTN, PDLIM3, PARM1, BARHL1, MRAP, CAPZA3, WDR83OS, ESRRG, SMIM12, GRIN2C, SPOCK3, OVCH1, SELENOW,
KCNIP4, EBF1, KCNK6, CCIN, CLDN4, EBF3, PSMB5, ETV4, TASL, BAK1, HOMER3, LGR4, ITPR3, PTPRJ, ZNF213, MRC2, A4GALT, WNT3, LBX1-AS1, ITPR1, GKN1, DUS2, RNF115, FOXP2, PNOC,
KCNA1, LOC401913, MRPS24, MLYCD, KCTD8, IRX5, SAMD3, BMPR1B, ZBTB40, MSR1, ZNF649, UNC5C, TIMM13, PTGER4P2-CDK2AP2P2, WASF3, STK17B, BCAR3, SYTL4, MDFI, PLA2G4A, ACCS, ANKK1, SLC12A4, IZUMO2, ANXA8,
PSMB10, TXN2, PROCR, SLC35F4, PIP5K1B, CADPS2, ILDR2, NOL7, SOWAHA, KRT10, IFI27L1, AMDHD1, NDUFS6, LRRC36, FAM53C, TAF4B, RHEBL1, LOC100130938, TP53AIP1, ATP2A2, LINC01341, HOXA-AS2, INA, LINC00421, FREM1,
SLC32A1, KIF5C, C1QTNF9, PRADC1, FLYWCH2, PCP4L1, FZD10, CHDH, PLP1, CUBN, SYNGR4, PROCA1, SYTL2, TYRP1, TRMT112P6, EPHB2, MAML2, FABP12, IL6R, PHEX, EPHX4, TFEB, MAP1LC3B, MASP1, TESMIN,
MTERF2, ENTREP1, TFCP2L1, SND1, TCP10L, COX17, SPINK2, ADAMTS1, LOC644006, FNDC5, KCTD12, PCDH7, CYP26B1, FCRL5, PDPN, HLA-DRA, PGR, TENM2, SLC4A9, CD9, PVALB, EPS8L2, RPLP1, NTRK1, CENPBD2P,
CYP27A1, ITGA4, MRPL27, PROM2, PCP4, ARHGAP45, ANKS1A, TCF15, CFAP157, PCBP3, DHRS3, LRRK1, SEMA6A, RYR1, CMTM7, ADPRS, SDC1, NGFR, KCNN2, PDRG1, RPS6KA3, CLDND2, ALOX12, PRCD, MEIS1,
DUSP26, HSD11B2, S100A2, POLN, SLC6A5, RAPGEF5, RGL2, PLCB4, DNLZ, TMEM235, SPRY1, FST, TIMM50, GFOD1, AQP7, MB21D2, ESRRB, SNCB, PSMB6, LINC00886, AMT, CCDC80, MARCO, LINC01106, AZGP1,
BTBD8, PGM5, GCNT2, SV2B, FCGR1A, ARHGAP28, PIGS, RAB3A, IPO9, SFRP4, C9orf163, CDH7, NRN1L, RAB3C, P4HB, LOC727930, CLEC2B, MMRN1, CDH15, SRY, COQ5, MAN1C1, WNT5A, TNS3, EYS,
PLD5, ASIC1, CDH9, ZNF536, CYP26A1, C22orf31, ARHGEF25, CXCR2, ARHGAP31, ARG1, DDX42, ASGR2, ESYT3, SPRY2, TAGAP, NOXRED1, MDGA1, GRIN3B, LGALS7B, NPTX2, CLN8, ENO3, SYN3, RNH1, MRPS18B,
BARX1, FLT4, AFG3L1P, ECM2, BATF, HRH1, TPO, R3HCC1, KRT72, NDNF, ZDHHC3, GM2A, USP36, SMOC1, PIGH, MYLK, ADAMTS16, NUDT16L1, HSP90B1, LIPH, AATF, SLC9D1, JARID2, KCNMA1, LOC388882,
ABHD11, PGAM2, COL5A1, PCDHB15, TNMD, MRAP2, PPARGC1A, HPGD, TOGARAM2, ZIC2, ITGB1BP1, OR2AG2, DNER, ZCCHC24, TSPAN11, TMEM154, SSNA1, PSMD8, FXN, LOC100287015, LSM4, ETFB, FBH1, PKDREJ, CLEC16A,
UBE2D4, EFEMP1, IRX3, FMC1, NRG2, SEMA6D, SPATA42, LIMS2, LOXL2, HHAT, HPSE, IL17RA, SRPX, TSPAN7, YIF1A, PPIB, PLEKHG1, ZBTB37, ZIC5, ZNRF3, CHMP4C, AP1M2, FBXO47, HDHD2, UBE2E2,
RCAN2, SLC6A2, STOM, PPM1B, TMED3, COX14, MARVELD2, PTPRM, TRIM43, GALNT2, GPR65, ZNF618, PTHLH, TCP11, VPS25, SDR39U1, EVA1C, OVOL3, KCTD1, GAD1, LOC100131289, IFI30, SIPA1, MAP1LC3BP1, MEST,
OR10J3, MLIP, LDOC1, CTNNA3, IRAG1, TEX14, CLCC1, GCKR, NECTIN3, DAPL1, FGF20, LGALS8-AS1, KDM4D, FAM78B, PTPRH, DDIT4, PRTG, PUF60, PCSK2, TMED9, COL6A6, ZNF773, UGT3A2, GSTA5, GRN,
TMPRSS2, NRXN3, GATB, MXRA7, RAB5IF, GLI1, ABCC12, DTD1, ANO4, SMAD5-AS1, TLCD1, RNF148, MICOS10, TPCN1, ARHGEF10L, TUBAL3, VIPR2, CLPTM1, NEFM, BTBD17, C1orf94, FZD10-AS1, GPR82, CHRNG, NEXN,
ANKRD7, TENT5A, ITGA7, TMEM132C, ITIH3, ZSCAN5A, TMEM102, PRPH, CRTAM, CGN, BTC, CD53, WNT7B, EMP1, H3-3B, WDR49, TMEM43, ID1, CCND3, EPB41L4A, TPTE2P3, SPAG7, HHIP-AS1, SEC14L1, STAC,
UBE2R2, SNN, LITAF, OGFOD2, PLD1, TACR1, PDHB, SLC35H1, PCBP1, COX4I1, PPP1R1A, PABPC5, ZIC1, APOBEC3A, COMTD1, SLC16A4, ATP5F1B, CDK2AP2, DCDC1, PRL, LUM, PDLIM1, CHD7, LILRB4, TRIM47,
EPHX2, GNPTG, PPP2CA, RASSF4, HAS2, RFTN1, MTUS1, C1QTNF9B, LYG2, PRSS2, KCTD14, MGP, PIPOX, CKM, ARAP2, CPLX3, SF3B5, TSPAN4, BFSP1, PRKAG1, GSTA3, MEGF10, AKR1C6P, TRAPPC1, NDUFS3,
SALL4, PSEN2, CDC37, MTMR14, MGAT4A, APBA2, PRSS3P2, ABCG8, RGS16, PCOLCE, SMCO3, MVB12B, EXPH5, ADRA1D, VKORC1, FCGR3B, PRPSAP1, LRRC66, PTH1R, CEP63, ZIC4, SBF2, SNX20, PRODH, AGMO,
RCAN3, CHRNE, LYPD1, ADGRF3, SEPHS1P1, TALDO1, MGST1, UNC13C, TLL1, AIG1, TES, ARHGAP8, POLR2L, SGTA, CA12, GLIPR2, ACSS1, MEN1, NDUFB7, AGPAT2, TGFA, SCX, EIF1, RUNX2, PSCA,
ZBTB20-AS1, ABLIM1, CASD1, KLF12, NDUFA2, LOC643997, HLA-H, H3C13, SAMM50, ANOS1, NDUFV1, BEAN1, DENND2D, TTN, TLX3, NAT14, MYORG, CCDC81, OR2M3, FLNC, H3P6, CYCS, IGFBP6, TMEM132D, USP4,
CRMA, ZFAND2B, ANGPTL7, BMP2, PRSS3, NDUFA1, ING2, GYPE, AKAP7, CFL1P1, KLK4, NOL3, PTGR1, SNRNP25, EPS8, ATP6V1G2, OR11H1, AGGF1, SPRED2, CXXC5, NPFFR2, CCNB3, CRACDL, MDFIC, FAM78A,
IL1B, RELN, ST20, GSTA2, FCGR1BP, MYDGF, HSH2D, SPATA6, APOC2, LOC171391

Low expression (812):
FGD3, EBI3, EMX2, DDI2, TAS1R1, CP, EYA1, WDR86, STXBP6, PAX8, CRACD, PAX8-AS1, MCEMP1, HOXB-AS3, FOXG1, APOBEC4, EFR3B, HPS3, CIBAR2, KRT5, NOP14-AS1, UNC45B, MYO15B, GSTT2, RSAD2,
SOX30, TLE6, GRB10, C11orf16, MAPKAPK5, DNAJC25-GNG10, LOC100129852, LOC401131, PAX1, ARL17B, HDAC9, SPDYE2, TRIQK, ALOX12B, ZNF341, PRDM16, TCP11L2, SCHIP1, FOXD2-AS1, LIMD1, GABRR1, ZNF354B, SH3BGR, SP140, EMC1,
ATMIN, RPP40, GCNT1, GLB1L2, APIP, BCORP1, IKZF5, NEK8, PARG, PRF1, LOC554174, KRTAP6-2, HEY1, FADS1, TMEM41B, RMI1, MB, LRRC20, CDRT15P3, FCRL3, NLRP14, XIRP2, VILL, PSMD5, CIMAP1B,
OR8A1, CALCOCO1, DRD3, GLB1L3, LDAF1, STARD4, RHAG, APOLD1, PTH, RHCE, HERC4, GPR149, GHRHR, PRDM16-DT, TSPAN32, CDC14C, TMEM82, GMIP, TAF1L, SLFN13, MRGPRE, POTEJ, OR1L4, SREBF1, CFAP47,
AGR2, MTX3, TIFAB, RNF139, TMPRSS3, JAZF1, ANKRD31, EDA, KRTAP12-3, SEC31A, PLEKHG5, CDRT4, DNAI1, CRH, EFHB, HEPACAM2, LDHB, PRICKLE4, SLC25A35, LRRC37B, SEC24A, SYNE3, FAM178B, FCAR, SPATA46,
NUDT19, DOK7, SPINK6, TENM1, LOC401021, RFFL, HEXIM1, L3MBTL4, LOC100289060, WDR12, ADCYAP1R1, ATP7A, SCD, KICS2, SCML4, MGC34800, BTBD18, NAA25, CCDC39, TAF1, AHSA2P, OR10P1, EMX2OS, DDX19A, ZMIZ1,
ANAPC15, NR2E1, IQCJ, RNF6, FRYL, GAFA1, CDH16, GP1BA, ZNF449, FAM194C, DYM, ACOX3, HDAC1, SULT2B1, NMRAL1, DNAJC22, PHOX2B, NUMBL, MAGEB1, BAGE4, LOC100130093, CFAP97, GABRE, SLC36A4, GRIN2A,
OR5K1, SLC44A5, CCNY, TNFRSF9, OR6N2, HKDC1, CENPO, SERPINE1, NRG4, ELAPOR1, KLHL15, A2ML1, PHKA1, HAP1, MDM4, CD46, WASHC3, SOFU1, ACAD11, SPAST, DMAC2L, NPY6RP, CLIC4, TNNT3, SLC12A8,
NF1, HDAC5, ENOX1, PSMA8, LYZL1, NALCN, VSTM1, AGXT, RBMXL2, FAM53A, CSTA, NPNT, AKAP5, MAP10, FAM117B, OR10Q1, EXOC3L4, DCLRE1A, CRISP1, HJV, GTF2A1, BRF1, FGG, FGF13, KCNT2,
PARGP1, MCMDC2, AKT3, SWT1, OTX1, ZNF585B, LRRC7, CCDC121, OR2T34, LINC02907, XYLB, TMEM108, BHMT2, PCDHGA8, TTTY13, PLEKHH1, SNTN, CADM1, OR4K1, DEFB136, PAQR6, SLC26A1, MS4A13, RBM18, KAAG1,
ZFAND1, RD3, CEP57, ADGRG2, LINC01530, FOXC2, HNF1A, TBC1D26, ASH1L-AS1, PPIL6, ZNF75D, TPH2, LAD1, TNFRSF10A, YME1L1, LILRA6, NPFF, SHB, MPP2, UBXN11, TATDN3, KSR1, TMC1, PODN, SMU1,
FEZF2, TET2, WFS1, CTAGE15, SGMS2, RAB8B, PHAF1, CILP, MATN1, USP6, CABP4, ZNF280C, MAGI3, KLK2, ELOVL5, MET, ITGB3, UGGT1, MYL4, LHX6, RFPL4A, ZNF391, EFEMP2, KLKB1, C1orf53,
PRR21, TIPRL, TNS1, ABHD16B, NOPCHAP1, PIK3CD, NEIL1, PES1, SPI1, TTC33, OR6C75, DGAT1, ABCD1, MGC15885, ANGPT4, RHCG, ARB2A, NUDT4, ZNF252P-AS1, TRIM54, KCNA6, CYP3A43, ADH1A, TGIF2LX, CD1C,
ADCY3, LRRC2, TEX38, COL16A1, FLJ30901, MRGPRX4, CFAP45, TTLL9, FLRT1, FAM218A, RBM25, DLX6-AS1, IFNA1, L1TD1, NFATC4, C1GALT1C1, REDIC1, OR4F21, CSN3, WBP11P1, ZFHX2, PLA1A, FBXO17, CFAP46, LRP8,
TAS2R40, KRT15, OR6Y1, CCDC170, TMC4, PRRX1, EBPL, ANXA13, LOC646127, PLCD3, TINAG, OR56B1, RPE65, CELSR2, NXPE1, MYO1D, MPO, CLEC4A, SHISA7, AGAP2-AS1, ALOX15B, NEBL, GGT5, AGFG1, MPZL1,
SPIRE1, DSC3, GGT3P, C8orf58, CBLN4, ADAM10, SLC39A4, TMEM132B, FOXR2, GPR45, TPM2, SLC6A4, XAB2, PCDHGB6, SLC25A53, GAS2L2, SLIRP-OT1, ACVR1C, MSANTD3, B3GNT9, TMPRSS13, RHOF, SYNPO, QSOX2, PSG11,
KLHL24, CIBAR1, CLEC1B, CBR4, ZNF614, SLC4A1, IQSEC3P3, DUSP22, DAZ1, KLHL9, GNG10, CALB2, LRRC8D, KISS1, CACNA2D4, RUFY4, ADGRF1, GCNT4, SPANXN3, ASB9, SLC45A3, ADGRD2, SPATA31E1, IL17A, SSX2IP,
SLC35A3, IFNA16, BCL11B, PBX1, AGXT2, PLXNA4, CPZ, MEF2D, LHX9, UNQ6494, CLDN14, FAM124B, ZNF687, RDH16, CXorf65, ALX1, ERLN, OR9Q2, ERCC6, AGBL3, ZDHHC15, LEKR1, ZNF37A, FERMT3, CARTPT,
BRAF, KLHL12, HTR3D, CWC22, PLGLB2, PLPPR5, DNAJC28, UBA5, BMP15, STAG3, KRTAP4-11, TSHZ3, ZNF2, HOXA3, PEX5L, TEKT5, HOXB3, LRRC71, CCDC163, INF2, UCA1, KIF13B, MIR100HG, LMX1B, CNGA3,
ZNF354C, DSG2, UXS1, TOMM70, MGAT4D, GRHL3, PID1, EPB42, ZFHX4, PLA2G2E, SLFN12L, STK35, TTTY21, LOC732272, TAGLN, LEMD2, PIK3AP1, PHLPP1, PRRX2, GALNT13, HTR2A, SLC12A1, TAOK1, OGT, PDZD8,
NR1H4, MTMR4, CCAR2, OR8D1, LINC02901, OR10A2, CDX4, DLX4, NR0B2, LINC00574, BGN, NR2C2, LINC00305, WWTR1-AS1, LCN15, APOC3, USP32P1, PROK2, HMX2, ITPKB, COX6A2, ASIC4, PCDHGC5, ZNF750, RTL6,
ZNF589, S100G, VAX1, C6orf15, CSTF3, RRP15, PAX7, MAFK, NPR3, LOC284009, ISX, ANK2, KCNJ2-AS1, IL22RA1, ZFP69B, DCHS2, TSHR, WDR86-AS1, TMC2, RBPMS, AAK1, FILIP1, ZNRF2P1, MBOAT4, SH2D1A,
KLHL28, TMEM272, AGAP2, ENPP6, PPFIBP2, MOBP, NUS1, ADCY4, CYRIB, FCF1, PLEKHG7, WDCP, LOC441455, OR8U3, DLX1, RAD50, HHIPL2, C10orf71, LIN28B, MAGEB3, EFNA2, ICA1L, CRYBG1, JMJD1C-AS1, CEP20,
ZNF621, TAPT1, OR5A2, EIF3A, IMPG2, IL18RAP, PRKACB, RNF144B, FAM9B, GOLGB1, ZNF222, G6PC2, GPRC5D, BLMH, APOBEC3H, LINC00593, CERS2, TAP2, ST13, SP2, ZRANB2, SETX, GKN2, DSPP, LOXHD1,
SPATA7, B4GALNT1, CFAP58, RASL10A, SEMA3C, OR1G1, KDM2A, NKX2-8, PJVK, GP6, CATSPERE, SLC16A2, KRT85, CAMP, RUSC1-AS1, KRTAP5-4, UBE2D2, B4GALT6, NAMPT, CFAP57, ZNF555, MRPL48, BPIFA3, ELAVL4, SLC10A2,
TEX55, AMBN, HS2ST1, PAM16, CLEC10A, TMED5, UTP11, RPL34-DT, KLF14, STARD8, TSGA10IP, MGC16025, LIPC, KRTAP9-3, IARS2, KIRREL1, ZNF843, NFKB2, ZBED2, NFASC, IL17RE, BTF3L4, LCE3D, GAL3ST3, MAPRE2,
GLI4, ATXN3L, PRND, TENM4, VENTXP1, TGM6, IL27RA, KLRK1, LOC642943, NCAN, NT5M, TMEM89, DLX5, DFFB, MAJIN, MAMSTR, PRH1, DLG1, SH2D4A, DIS3, OTUD6B, ADAMTS20, LHX2, LOC646870, STON2,
NPBWR2, ARIH2OS, KCNS3, KNCN, ABCB6, MAPK12, SRR, CTH, TRIM51G, CRYBB2, MAP1LC3C, KCNB2, ARRDC4, WDR47, CHIC2, TM7SF3, OLFML1, RNASEH2B, HS6ST2, RNF128, TREM1, ABCB11, ZNF701, ASZ1, LINC00442,
MMP10, VPS33A, ATG12, NLRP4, ST7L, NCOA3, LINC01551, KRTAP2-1, LOC100130171, KCNJ2, PCDH11Y, FOXA1, KBTBD12, SAMD15, CHIT1, WIF1, FGF17, PRSS12, TNFRSF10D, PTPRQ, SYCN, NLRP8, YLPM1, VSTM5, BLTP3B,
LRRC27, PKD1L2, ALDH1A2, CD244, LOC401480, HUWE1, GFM2, EPB41L5, STC1, ZNF655, CERS3, LOC113230, CFAP221, ZNF454, FOXP1, ACAD8, MESTIT1, CYP11B2, OR6K6, TIAL1, KERA, TRIM16L, ACVR2A, UGT3A1, C8orf34,
TMOD2, SLC39A14, FAR2P1, GHITM, CEACAM16, RNASE2CP, LIN7C, FMN1, LINC00301, NPR2, RB1, VNN1, CHIA, RAB40A, CSHL1, LOC100128416, ST3GAL1, ASAP1, SEC63, CFAP97D1, VPS37A, LOC100130700, GABPB2, WNT8B, ZBTB39,
PPP1R27, OR4F3, NPIPA5, MAMLD1, HOXC12, CERS4, IFT80, ARPP21, PLEKHG6, TMEM59, PAQR7, SPO11, PRB1, MYADM, CIBAR1P2, LMO3, CUL4B, TBXA2R, GK2, WDR24, HOXB4, MOSPD1, NANOG, C11orf71, LINC00608,
SCN5A, PRP4K, TRIM50, AGR3, CSN1S2AP, ZBTB16, MUC20, LINC00896, IL13RA2, RHBDL1, ZNF746, OR5AC2
